# epithelial cell differentiation involved in kidney development (GO:0035850)

Organism: Danio rerio
Source: FishEnrichr library GO Biological Process GeneRIF Predicted zscore
Set type: genes predicted for the term from their co-expression with genes already linked to it

Genes (89):
- ajuba (ajuba LIM protein)
- akt2 (AKT serine/threonine kinase 2)
- amotl2a (angiomotin like 2a)
- apela (apelin receptor early endogenous ligand)
- asb11 (ankyrin repeat and SOCS box containing 11)
- bmp16 (bone morphogenetic protein 16)
- brd2a (bromodomain containing 2a)
- ccnd1 (cyclin D1)
- ccne1 (cyclin E1)
- cdc25b (cell division cycle 25B)
- cdt1 (chromatin licensing and DNA replication factor 1)
- cnot8 (CCR4-NOT transcription complex, subunit 8)
- ctcf (CCCTC-binding factor (zinc finger protein))
- ctnna1 (catenin alpha 1)
- ctnnb2 (catenin, beta 2)
- cyp26a1 (cytochrome P450 family 26 subfamily A member 1)
- ddx39ab (DExD-box helicase 39Ab)
- dkc1 (dyskerin pseudouridine synthase 1)
- dtl (denticleless E3 ubiquitin protein ligase adapter)
- dvl2 (dishevelled segment polarity protein 2)
- eif4ebp3l (eukaryotic translation initiation factor 4E binding protein 3, like)
- elavl1a (ELAV like RNA binding protein 1a)
- ephb4b (eph receptor B4b)
- esco2 (establishment of sister chromatid cohesion N-acetyltransferase 2)
- ezh2 (enhancer of zeste 2 polycomb repressive complex 2 subunit)
- fbl (fibrillarin rRNA 2'-O-methyltransferase)
- foxh1 (forkhead box H1)
- furina (furin, paired basic amino acid cleaving enzyme a)
- gdf3 (growth differentiation factor 3)
- gpc4 (glypican 4)
- gspt1l (G1 to S phase transition 1, like)
- hcfc1a (host cell factor C1a)
- hdac1 (histone deacetylase 1)
- heatr1 (HEAT repeat containing 1)
- her1 (hairy-related 1)
- her7 (hairy and enhancer of split related-7)
- id1 (inhibitor of DNA binding 1, HLH protein)
- lpar2b (lysophosphatidic acid receptor 2b)
- mapk14a (mitogen-activated protein kinase 14a)
- mcc (MCC regulator of WNT signaling pathway)
- metap2b (methionyl aminopeptidase 2b)
- mych (myelocytomatosis oncogene homolog)
- ncapd2 (non-SMC condensin I complex, subunit D2)
- ncaph (non-SMC condensin I complex, subunit H)
- nipblb (NIPBL cohesin loading factor b)
- nolc1 (nucleolar and coiled-body phosphoprotein 1)
- nucleolin (nucleolin multifunctional protein)
- panx1a (pannexin 1a)
- pard6gb (par-6 family cell polarity regulator gamma b)
- pcna (proliferating cell nuclear antigen)
- pip5k1aa (phosphatidylinositol-4-phosphate 5-kinase, type I, alpha, a)
- plrg1 (pleiotropic regulator 1)
- plxnb2a.1 (plexin b2a, tandem duplicate 1)
- pou5f3 (POU domain, class 5, transcription factor 3)
- rac1a (Rac family small GTPase 1a)
- racgap1 (Rac GTPase activating protein 1)
- rarab (retinoic acid receptor, alpha b)
- ror2 (receptor tyrosine kinase-like orphan receptor 2)
- ryk (receptor like tyrosine kinase)
- sae1 (SUMO1 activating enzyme subunit 1)
- sall4 (spalt-like transcription factor 4)
- scrib (scribble planar cell polarity protein)
- slc16a1b (solute carrier family 16 member 1b)
- slc43a1a (solute carrier family 43 member 1a)
- smad5 (SMAD family member 5)
- smarca4a (SWI/SNF related BAF chromatin remodeling complex subunit ATPase 4a)
- smarcc1a (SWI/SNF related BAF chromatin remodeling complex subunit C1a)
- smo (smoothened, frizzled class receptor)
- snai1a (snail family zinc finger 1a)
- snu13b (SNU13 homolog, small nuclear ribonucleoprotein b (U4/U6.U5))
- sox19a (SRY-box transcription factor 19a)
- sox3 (SRY-box transcription factor 3)
- sp5l (Sp5 transcription factor-like)
- ssrp1a (structure specific recognition protein 1a)
- stm (starmaker)
- tbp (TATA box binding protein)
- tbx16 (T-box transcription factor 16)
- tdgf1 (teratocarcinoma-derived growth factor 1)
- tjp2b (tight junction protein 2b (zona occludens 2))
- tjp3 (tight junction protein 3)
- tp53 (tumor protein p53)
- tp53bp2a (tumor protein p53 binding protein, 2a)
- ttk (ttk protein kinase)
- uhrf1 (ubiquitin-like with PHD and ring finger domains 1)
- vangl2 (VANGL planar cell polarity protein 2)
- vox (ventral homeobox)
- vrtn (vertebrae development associated)
- wls (Wnt ligand secretion mediator)
- ybx1 (Y box binding protein 1)
